Gene set: Preeclampsia and eclampsia
Species: Homo sapiens
Database: Enrichr library PheWeb 2019
Set type: genes mapped to variants associated with a trait
Resource: http://pheweb.sph.umich.edu/

Genes (22):
TRAV9-2, ROR1, HIP1, TRAV14DV4, ECPAS, TENM1, METTL13, EPHB1, RRAGB, NHERF1, TCP10L3, GUCA1A, CT83, PMAIP1, TGFBR2, GAREM1, MED27, PAX1, ZNF423, NPEPL1, TRAV13-2, MICAL3
